Gene list: Hereditary hemochromatosis
Species: Homo sapiens
Database: Enrichr library DisGeNET
Set type: genes associated with a disease
Resource: https://www.disgenet.org

Genes (166):
ABCB1 ABCB6 ABCC1 ABCG2 ABL1 ACO1 AGFG1 AGT AKR1D1 AKT1 ALAS2 APC APOE ATOH1 ATP12A B2M B4GALNT2 B9D1 BCL2 BIRC3 BMI1 BMP2 BMP4 BMP6 BW35
CALCA CALR CBLL2 CD14 CD160 CD27 CD28 CD34 CD44 CD59 CDK1 CDKN2A CHMP2B CP CRYGD CUL3 CYBRD1 DKC1 DMRT1 DYRK1B E2F1 EGFR EPO ERBB2 EVC2
FN1 FOXC1 FOXM1 FST FUT1 FXN GABPA GLI1 GLI2 GLI3 GNA12 GPC3 GRB7 GSTP1 HAMP HEPH HFE HHIP HILPDA HJV HLA-A HLA-B HLA-C HLA-F HLA-H
HP HPGDS ICAM1 IFNB1 IGFBP6 IHH IL1B IL6 IREB2 KRAS LEPQTL1 LMBR1 MAML3 MAP2K7 MAPK3 MDM4 MED9 MIR141 MIR193B MIR26B MIRLET7C MMP13 MPO MSH3 MTOR
MTSS1 MYBPH MYCN NDP NDRG1 NEO1 NFE2L2 NFKB1 NPPB NR4A3 NSUN2 NTRK2 OR10A4 P2RY8 PCSK7 PDGFRA PIK3CA PIK3CB PIK3CD PIK3CG PNPLA3 PON1 PPP1R13L PRKAA2 PRKAB1
PRKN PTCH1 PTCH2 PTH RAB23 RAC1 RASSF1 RPS6KB1 S100A9 SCN1A SDC1 SERPINA1 SHH SLC11A2 SLC22A3 SLC25A16 SLC40A1 SMAD6 SMAD7 SMARCB1 SMO SOCS1 SOX9 SPP1 STS
TCF4 TERT TF TFR2 TFRC TGFB1 TMPRSS6 TNF TP53 TRAF6 TRBV20OR9-2 UBE2D1 UROD WNT2 ZEB1 ZKSCAN8
